GO term: mitochondrial tRNA pseudouridine(27/28) synthase activity
Species: Saccharomyces cerevisiae S288C
Database: Gene Ontology annotations
Description: Catalysis of the reaction: uridine(27/28) in mitochondrial tRNA = pseudouridine(27/28) in mitochondrial tRNA.
Identifier: GO:0160153
Parent terms: is a tRNA pseudouridine synthase activity
Aspect: molecular function
Evidence codes: IEA electronic annotation

Genes annotated directly (1):
- PUS2 (pseudouridine synthase PUS2): enables, IEA
